ZNF554 (zinc finger protein 554)
Homo sapiens, ChEA3, GTEx co-expression library

Content: the 300 genes whose expression follows the factor's most closely across GTEx samples

Co-expressed genes (300):
KAT14, BCL7A, UBE2QL1, ZC3H8, LRRC47, AMIGO1, TERF2, ZNF517, GPHN, VN1R1, GNRHR2, NUDCD3, ZFYVE9, LIN7B, SCN1B, COG1, VPS4A, PARP2, ZNF425, TEF, POLR3F, POLR3A, LINC01963, ARFGAP2, EEF1A2,
PELI3, RBFOX1, NEURL1, TRAPPC6B, NDUFAF6, PDK2, PAXIP1-DT, PPP1R3F, PPP3CB, IRF2BP1, IQSEC2, DSTYK, MAPK9, MIEF2, IMMP1L, RPAP2, ZNF510, C6orf136, KCNJ12, VPS50, KIF1B, CLASP1, ORC4, MAPT, MAPRE3,
TMEM161B-DT, CIPC, ERAL1, XTBD1, TTC7B, ZNF25, TUBA8, TRIM23, LCMT1, TSPYL1, KLHL22, MBLAC1, CLCN4, PDPK1, SLC25A5-AS1, RMND5A, PWAR6, RPS6KL1, LMBRD2, USP22, B4GALNT1, ATP2B2, ANKRD46, CAMK2B, MSN,
ATP6V0A1, MAP2K4, SBK1, TTC19, PRKN, RPP14, DCTN3, STUB1, POMGNT2, ZYG11B, CECR2, LINC01719, FBXL17, TUBGCP4, PEX11B, RTN2, LINC01003, GGT7, NKIRAS1, CACNB1, MAPRE1, SPRYD7, DGCR6, CNKSR2, LINC00515,
ELP3, ADCY1, AAK1, POP7, POU6F1, NRG2, MOAP1, RHOA, SCN2B, MYPOP, UBE2O, RITA1, PIK3CB, SYNGR1, DNM1, AMER3, TECTA, STX1B, PRMT7, LMTK2, FNDC5, MICU1, UBAP1L, B3GNT4, TPRG1L,
CDH15, SV2B, NCBP2AS2, KCNT1, PTGES2, GPRASP3, GOLGA7B, ACTL6B, NEURL4, KIAA0513, FAM241B, DUSP26, CALM1, UBE2D4, HOMER1, UCHL5, DBNDD1, SLC2A11, LZTS3, OPCML, SLC12A5, TADA1, MBLAC2, TMEM35B, ADD2,
SLC25A46, MIR4458HG, UQCC6, SMIM13, FAM50B, SVOP, MLST8, CDH22, ARK2C, RPRD2, NFIX, BSN, TARS3, RTF1, TOGARAM1, ZNF771, TDRKH-AS1, CDK16, HTR5A, CPEB3, GABRB2, STXBP5L, KLC2, FAM234B, PKIA,
DYNC1I1, PPM1L, SNAPC5, NDUFAF5, SYT3, SCAMP5, PAK5, MED9, RNPS1, PGAP4, FAM78B, KCNJ11, CLSTN1, SNAP25, OIP5-AS1, PPP2R5D, SH3GL2, ATP2B3, RAP1B, SNAP91, ATP6V1G2, MRS2, NKAPD1, DOP1A, SS18L1,
RTN4R, SMIM8, ZNF566, GABRA1, MANEAL, ANK3, C5orf22, SPTBN4, ZNF774, FKBP3, PHYHIP, KCTD8, ZNF843, PRRT1, GRIK2, LHFPL4, GDAP1L1, PTPRR, CAP2, SLC10A5, SRGAP3, DGCR5, STXBP1, ZER1, ZNF48,
SDHAF4, ACTR1B, CACNG2, CAMTA2, GPATCH8, STAU2, RNF187, ANK2, GPRASP2, ZNF285, RTN1, CLVS2, SPTB, TMEM151B, FOXRED2, NAA30, BMERB1, SV2A, CCSAP, IQSEC3, ANK1, LSM14B, OLFM3, NECAP2, DPF3,
ANKRD39, LINC00562, GNAI2, MAGEE1, CMTM3, LYSMD1, EID2B, FXR2, URGCP, SNRNP25, SLC8A2, SLC25A12, COLGALT1, PPP2R1A, RIT2, SYP, TMEM240, SUPV3L1, NMNAT2, DENND5B, MECR, ZNF446, FBXO3, PLEKHG2, DAD1,
CD99L2, PPFIA3, NOS1AP, CPLX2, VPS26B, TATDN3, KLC1, CCDC43, RABL6, RAB12, TMEM266, UNC5A, ZNF441, PFN2, KCNA1, AGAP2, COX11, RHBDL1, GNG3, NAP1L2, UBR3, MIR600HG, STK25, PDIK1L, SNCB
